Organism: Homo sapiens
Source: Enrichr library OMIM Expanded
Set type: genes associated with a disease
Resource: http://www.omim.org/downloads

Genes (84):
- GTF2B (general transcription factor IIB)
- CREBBP (CREB binding lysine acetyltransferase)
- APC (APC regulator of Wnt signaling pathway)
- CXCR2 (C-X-C motif chemokine receptor 2)
- ADCY2 (adenylate cyclase 2)
- GNAS (GNAS complex locus)
- GNAQ (G protein subunit alpha q)
- TSHB (thyroid stimulating hormone subunit beta)
- DRD2 (dopamine receptor D2)
- HNF1B (HNF1 homeobox B)
- STAT3 (signal transducer and activator of transcription 3)
- NHERF1 (NHERF family PDZ scaffold protein 1)
- ADCY1 (adenylate cyclase 1)
- BUB1 (BUB1 mitotic checkpoint serine/threonine kinase)
- LHB (luteinizing hormone subunit beta)
- FOS (Fos proto-oncogene, AP-1 transcription factor subunit)
- RSPO1 (R-spondin 1)
- HDAC2 (histone deacetylase 2)
- THRA (thyroid hormone receptor alpha)
- AKAP13 (A-kinase anchoring protein 13)
- ADORA2A (adenosine A2a receptor)
- ING1 (inhibitor of growth family member 1)
- CDX2 (caudal type homeobox 2)
- HSP90AA1 (heat shock protein 90 alpha family class A member 1)
- NFKB1 (nuclear factor kappa B subunit 1)
- NCOR2 (nuclear receptor corepressor 2)
- NR2F1 (nuclear receptor subfamily 2 group F member 1)
- PIK3R1 (phosphoinositide-3-kinase regulatory subunit 1)
- AXIN2 (axin 2)
- RGS18 (regulator of G protein signaling 18)
- CSNK2A1 (casein kinase 2 alpha 1)
- CSNK2A2 (casein kinase 2 alpha 2)
- ARHGEF4 (Rho guanine nucleotide exchange factor 4)
- ARNT (aryl hydrocarbon receptor nuclear translocator)
- CDK1 (cyclin dependent kinase 1)
- HNF1A (HNF1 homeobox A)
- CCND1 (cyclin D1)
- ADCY5 (adenylate cyclase 5)
- CTNNB1 (catenin beta 1)
- JAK2 (Janus kinase 2)
- EGFR (epidermal growth factor receptor)
- CTBP1 (C-terminal binding protein 1)
- CAV1 (caveolin 1)
- CAV3 (caveolin 3)
- CREB1 (cAMP responsive element binding protein 1)
- FAS (Fas cell surface death receptor)
- AHR (aryl hydrocarbon receptor)
- PTPRU (protein tyrosine phosphatase receptor type U)
- HNF4A (hepatocyte nuclear factor 4 alpha)
- WWOX (WW domain containing oxidoreductase)
- LHCGR (luteinizing hormone/choriogonadotropin receptor)
- PRKACA (protein kinase cAMP-activated catalytic subunit alpha)
- FUS (FUS DNA/RNA binding protein)
- RELA (RELA proto-oncogene, NF-kB subunit)
- TFAP2A (transcription factor AP-2 alpha)
- PTPRK (protein tyrosine phosphatase receptor type K)
- PLAG1 (PLAG1 zinc finger)
- PTK2 (protein tyrosine kinase 2)
- PTPN13 (protein tyrosine phosphatase non-receptor type 13)
- MEN1 (menin 1)
- CRHR1 (corticotropin releasing hormone receptor 1)
- EP300 (EP300 lysine acetyltransferase)
- JAK1 (Janus kinase 1)
- IGF1R (insulin like growth factor 1 receptor)
- PPP2CA (protein phosphatase 2 catalytic subunit alpha)
- PPARA (peroxisome proliferator activated receptor alpha)
- TNFRSF10B (TNF receptor superfamily member 10b)
- DRD1 (dopamine receptor D1)
- GIPC1 (GIPC PDZ domain containing family member 1)
- KPNA2 (karyopherin subunit alpha 2)
- TSHR (thyroid stimulating hormone receptor)
- AIP (AHR interacting HSP90 co-chaperone)
- IQGAP1 (IQ motif containing GTPase activating protein 1)
- ADRB2 (adrenoceptor beta 2)
- SMAD1 (SMAD family member 1)
- CGA (glycoprotein hormones, alpha polypeptide)
- POU2F1 (POU class 2 homeobox 1)
- CEBPA (CCAAT enhancer binding protein alpha)
- GNAI2 (G protein subunit alpha i2)
- LZTS1 (leucine zipper tumor suppressor 1)
- VIPR1 (vasoactive intestinal peptide receptor 1)
- HMGA2 (high mobility group AT-hook 2)
- PTGIR (prostaglandin I2 receptor)
- OPRD1 (opioid receptor delta 1)

Gene set: squamous cell carcinoma
